Organism: Homo sapiens
Source: Human Phenotype Ontology gene annotations

Genes with this phenotype in their diseases (69):
- COL11A2 (collagen type XI alpha 2 chain): fibrochondrogenesis 2 (OMIM:614524, 2/2); Fibrochondrogenesis (ORPHA:2021, very frequent)
- INPPL1 (inositol polyphosphate phosphatase like 1): Schneckenbecken dysplasia (ORPHA:3144, very frequent)
- IFT80 (intraflagellar transport 80): Short rib-polydactyly syndrome, Verma-Naumoff type (ORPHA:93271, very frequent)
- PLCB3 (phospholipase C beta 3): spondylometaphyseal dysplasia with corneal dystrophy (OMIM:618961, 2/2)
- DYNC2I2 (dynein 2 intermediate chain 2): Short rib-polydactyly syndrome, Verma-Naumoff type (ORPHA:93271, very frequent)
- UBA1 (ubiquitin like modifier activating enzyme 1): Infantile-onset X-linked spinal muscular atrophy (ORPHA:1145, frequent)
- TRPV6 (transient receptor potential cation channel subfamily V member 6): hyperparathyroidism, transient neonatal (OMIM:618188, 2/12)
- IFT81 (intraflagellar transport 81): short-rib thoracic dysplasia 19 with or without polydactyly (OMIM:617895, 1/2)
- CEP120 (centrosomal protein 120): short-rib thoracic dysplasia 13 with or without polydactyly (OMIM:616300, 2/2)
- DDRGK1 (DDRGK domain containing 1): spondyloepimetaphyseal dysplasia, Shohat type (OMIM:602557)
- C2CD3 (C2 domain containing 3 centriole elongation regulator): orofaciodigital syndrome type 14 (OMIM:615948)
- TAPT1 (transmembrane anterior posterior transformation 1): complex lethal osteochondrodysplasia (OMIM:616897)
- GPX4 (glutathione peroxidase 4): spondylometaphyseal dysplasia, Sedaghatian type (OMIM:250220)
- ORC1 (origin recognition complex subunit 1): Meier-Gorlin syndrome 1 (OMIM:224690)
- ALG12 (ALG12 alpha-1,6-mannosyltransferase): ALG12-congenital disorder of glycosylation (OMIM:607143)
- DDR2 (discoidin domain receptor tyrosine kinase 2): spondyloepimetaphyseal dysplasia-short limb-abnormal calcification syndrome (OMIM:271665)
- LBR (lamin B receptor): Greenberg dysplasia (OMIM:215140, 3/3)
- SMO (smoothened, frizzled class receptor): congenital hypothalamic hamartoma syndrome (OMIM:241800)
- ALPL (alkaline phosphatase, biomineralization associated): infantile hypophosphatasia (OMIM:241500)
- PTCH1 (patched 1): basal cell nevus syndrome 1 (OMIM:109400)
- WDR35 (WD repeat domain 35): cranioectodermal dysplasia 2 (OMIM:613610); Short rib-polydactyly syndrome, Verma-Naumoff type (ORPHA:93271, very frequent); short-rib thoracic dysplasia 7 with or without polydactyly (OMIM:614091)
- NEK1 (NIMA related kinase 1): short-rib thoracic dysplasia 6 with or without polydactyly (OMIM:263520)
- CUL7 (cullin 7): 3M syndrome 1 (OMIM:273750)
- INTU (inturned planar cell polarity protein): short-rib thoracic dysplasia 20 with polydactyly (OMIM:617925)
- EVC2 (EvC ciliary complex subunit 2): Ellis-van Creveld syndrome (OMIM:225500)
- MYF5 (myogenic factor 5): ophthalmoplegia, external, with rib and vertebral anomalies (OMIM:618155, 3/3)
- KIAA0586 (KIAA0586): Joubert syndrome with Jeune asphyxiating thoracic dystrophy (ORPHA:397715, occasional); short-rib thoracic dysplasia 14 with polydactyly (OMIM:616546, 4/8)
- FGFR3 (fibroblast growth factor receptor 3): thanatophoric dysplasia type 2 (OMIM:187601, 5/5); thanatophoric dysplasia type 1 (OMIM:187600); achondroplasia (OMIM:100800, 1/1)
- IFT140 (intraflagellar transport 140): Cranioectodermal dysplasia 5 (OMIM:621180, 6/6); short-rib thoracic dysplasia 9 with or without polydactyly (OMIM:266920, 3/9)
- GNPTAB (N-acetylglucosamine-1-phosphate transferase subunits alpha and beta): mucolipidosis type III, alpha/beta (OMIM:252600)
- SLC35D1 (solute carrier family 35 member D1): Schneckenbecken dysplasia (ORPHA:3144, very frequent); schneckenbecken dysplasia (OMIM:269250)
- DLK1 (delta like non-canonical Notch ligand 1): Kagami-Ogata syndrome due to paternal uniparental disomy of chromosome 14 (ORPHA:96334, occasional)
- VAC14 (VAC14 component of PIKFYVE complex): Yunis-Varon syndrome (ORPHA:3472, occasional)
- FLNA (filamin A): otopalatodigital syndrome type 2 (OMIM:304120)
- IFT122 (intraflagellar transport 122): cranioectodermal dysplasia 1 (OMIM:218330)
- EVC (EvC ciliary complex subunit 1): Ellis-van Creveld syndrome (OMIM:225500)
- TRIP11 (thyroid hormone receptor interactor 11): achondrogenesis type IA (OMIM:200600, 1/1)
- FGF4 (fibroblast growth factor 4): Short-Rib Thoracic Dysplasia 22 without Polydactyly (OMIM:621260, 3/3)
- CHD6 (chromodomain helicase DNA binding protein 6): Hallermann-Streiff syndrome (ORPHA:2108, very frequent)
- SCARF2 (scavenger receptor class F member 2): van den Ende-Gupta syndrome (OMIM:600920, 1/4)
- PAM16 (presequence translocase associated motor 16): autosomal recessive spondylometaphyseal dysplasia, Megarbane type (OMIM:613320, 4/4)
- DMRT2 (doublesex and mab-3 related transcription factor 2): spondylocostal dysostosis 7 (OMIM:621523, 2/2)
- MEG3 (maternally expressed 3): Kagami-Ogata syndrome due to paternal uniparental disomy of chromosome 14 (ORPHA:96334, occasional)
- PTH1R (parathyroid hormone 1 receptor): chondrodysplasia Blomstrand type (OMIM:215045, 2/2); metaphyseal chondrodysplasia, Jansen type (OMIM:156400); Blomstrand lethal chondrodysplasia (ORPHA:50945, very frequent)
- PORCN (porcupine O-acyltransferase): focal dermal hypoplasia (OMIM:305600)
- TRPV4 (transient receptor potential cation channel subfamily V member 4): metatropic dysplasia (OMIM:156530, 21/22)
- RTL1 (retrotransposon Gag like 1): Kagami-Ogata syndrome due to paternal uniparental disomy of chromosome 14 (ORPHA:96334, occasional)
- DYNC2I1 (dynein 2 intermediate chain 1): Short rib-polydactyly syndrome, Verma-Naumoff type (ORPHA:93271, very frequent); short-rib thoracic dysplasia 8 with or without polydactyly (OMIM:615503)
- LAMA5 (laminin subunit alpha 5): bent bone dysplasia syndrome 2 (OMIM:620076, 1/3)
- IFT172 (intraflagellar transport 172): short-rib thoracic dysplasia 10 with or without polydactyly (OMIM:615630)
- IHH (Indian hedgehog signaling molecule): acrocapitofemoral dysplasia (OMIM:607778)
- ORC6 (origin recognition complex subunit 6): Meier-Gorlin syndrome 3 (OMIM:613803)
- FIG4 (FIG4 phosphoinositide 5-phosphatase): Yunis-Varon syndrome (ORPHA:3472, occasional)
- NKX3-2 (NK3 homeobox 2): spondylo-megaepiphyseal-metaphyseal dysplasia (OMIM:613330)
- DYNC2LI1 (dynein cytoplasmic 2 light intermediate chain 1): short-rib thoracic dysplasia 15 with polydactyly (OMIM:617088)
- NSDHL (NAD(P) dependent 3-beta-hydroxysteroid dehydrogenase NSDHL): CHILD syndrome (OMIM:308050, occasional)
- RUNX2 (RUNX family transcription factor 2): cleidocranial dysplasia 1 (OMIM:119600)
- COL11A1 (collagen type XI alpha 1 chain): fibrochondrogenesis 1 (OMIM:228520); Fibrochondrogenesis (ORPHA:2021, very frequent)
- DYNLT2B (dynein light chain Tctex-type 2B): short-rib thoracic dysplasia 17 with or without polydactyly (OMIM:617405, 5/7)
- HSPG2 (heparan sulfate proteoglycan 2): Dyssegmental dysplasia, Silverman-Handmaker type (ORPHA:1865, occasional)
- CSPP1 (centrosome and spindle pole associated protein 1): Joubert syndrome 21 (OMIM:615636, 4/19); Joubert syndrome with Jeune asphyxiating thoracic dystrophy (ORPHA:397715, occasional)
- GPC3 (glypican 3): Simpson-Golabi-Behmel syndrome type 1 (OMIM:312870, 2/6)
- DYNC2H1 (dynein cytoplasmic 2 heavy chain 1): asphyxiating thoracic dystrophy 3 (OMIM:613091); Short rib-polydactyly syndrome, Verma-Naumoff type (ORPHA:93271, very frequent)
- RNU12 (RNA, U12 small nuclear): craniosynostosis-anal anomalies-porokeratosis syndrome (OMIM:603116)
- DHCR24 (24-dehydrocholesterol reductase): desmosterolosis (OMIM:602398, 1/5)
- SLC26A2 (solute carrier family 26 member 2): achondrogenesis type IB (OMIM:600972); Atelosteogenesis type II (ORPHA:56304, frequent)
- COL2A1 (collagen type II alpha 1 chain): Torrance type platyspondylic dysplasia (OMIM:151210); Achondrogenesis type 2 (ORPHA:93296, frequent); achondrogenesis type II (OMIM:200610)
- IFT43 (intraflagellar transport 43): short-rib thoracic dysplasia 18 with polydactyly (OMIM:617866, 1/2)
- EZH2 (enhancer of zeste 2 polycomb repressive complex 2 subunit): Weaver syndrome (OMIM:277590)

Further genes annotated to more specific terms (3):
- SETBP1 (SET binding protein 1)
- SF3B4 (splicing factor 3b subunit 4)
- LMX1B (LIM homeobox transcription factor 1 beta)

Phenotype: Short ribs
Reduced rib length.
Identifier: HP:0000773
Synonyms: Hypoplastic ribs; Rib hypoplasia
Parent terms: is a Aplasia/Hypoplasia of the ribs
Child terms with annotated genes: Hypoplasia of first ribs (3); Twelfth rib hypoplasia (2)
